# MAL (mal, T cell differentiation protein (MAL blood group))

Organism: Homo sapiens
Source: TFLink, small-scale evidence

Targets (2):
- MMP9 (matrix metallopeptidase 9): inferred by curator [TRRUST]; PMID 19724058, 29087512
- MYL9 (myosin light chain 9): inferred by curator [TRRUST]; PMID 19724058, 29087512
